# HS683-central nervous system

Organism: Homo sapiens
Source: Enrichr library Achilles fitness
Set type: genes whose shRNA knockdown changes the fitness of a cancer cell line more than in other lines
Resource: http://www.broadinstitute.org/achilles

Fitness increased (159):
ABHD16B, ABHD17A, ACO2, ACR, ACTN4, ACVRL1, ADAT3, ADK, ADPRHL1, AKAP10, ALDH1B1, ARCN1, ARG1, ATP6V1G2-DDX39B, AURKB, BACH1, BCL2L1, CBFB, CCR8, CHD2, CHRNB2, CIC, CLTA, COX4I1, CPE,
CPSF3, CRYBB2, CTDSP1, CWC22, CXCL2, CYB561, CYP17A1, DDB1, DDX39B, DHH, DHX38, ECEL1, EEF2, EIF2B3, EIF4G1, ENO1, ERP29, ESM1, FBXL19, FBXW11, FDPS, FIP1L1, FKBP1A, GAPDH, GTF2IRD1,
HCCS, HES4, HK2, HMMR, HNRNPH2, HNRNPK, HNRNPL, HRK, HUWE1, IFNA21, INHBA, ISY1, LIN52, LONP1, LSM3, LSM4, LTBP4, MAX, MCM2, MED14, MGAT3, MKRN3, MMP28, MS4A2, MS4A8,
MTNR1B, MXD4, NEDD8, NPHP4, NUB1, NUP205, NUP93, OGDH, OGFR, OR2L13, PARP14, PCDHA11, PDHA1, PDK2, PEX1, PGM1, PHACTR4, PLRG1, PLXNA4, POLR2C, POLR2E, POLR2F, PPP1R10, PPP4C, PRDX1,
PRPF31, PSMA3, PSMA7, PSMB6, PSMC3, PSMC4, PSMD11, PSMD7, PTGER1, PUF60, RAB6B, RABEP1, RBM10, RBM17, RBM25, RBM39, RBX1, RFC4, RNASE8, RPA3, RPL36A-HNRNPH2, RPS10, RPS10-NUDT3, RPS25, RPS3A,
RPS4X, SCARA3, SCN1B, SEC13, SEPTIN3, SF3A2, SF3B4, SFPQ, SLC10A4, SOS1, SRP19, SRRT, SRSF3, SSRP1, TAF2, TCN2, TLR4, TOMM40, TRIM62, TRRAP, TTLL1, TUBGCP3, TXNL4A, TYROBP, USP5,
USPL1, VCP, VHLL, WBP11, WNT9B, ZC3H18, ZCCHC3, ZNF200, ZNF236

Fitness decreased (85):
A2ML1, ABHD2, ADAMTS3, ADIPOR2, ADRB2, AMDHD2, ANGPT2, ANP32E, ANXA8, ANXA8L1, AP1G1, AP3M2, API5, APOA5, ATXN10, BCL7C, CALML4, CPAP, CRK, EBAG9, EGLN1, EPRS1, ERI1, ERVW-1, F2,
FOXK1, FOXK2, GJA1, GLP1R, GTF2H2, GTF2H2B, GTF2H2C, GTF2H2C_2, HAUS1, HIBCH, HNRNPA2B1, HOXA6, HPR, IFNK, IGFBP5, IL6R, JOSD1, KLHL9, LPAR1, MAD1L1, MAP3K4, MICU3, MSL2, MUCL3, MYOC,
NSRP1, OR2B2, ORM2, PAN3, PDCL, PDF, PGM3, PIP5KL1, PLXNB1, PNLIP, POU4F3, PPT1, PRICKLE1, PTPRC, RAB11FIP3, RAB17, RNF168, ROBO3, S100A4, SERPINB12, SLC18A2, SLC39A12, SNAPIN, SNTB2, SSX7,
TEAD1, TGIF1, THBS3, THNSL1, TMEM209, TP73, TUSC3, ZEB2, ZHX2, ZNF514
